GO term: phosphatidylethanolamine floppase activity
Species: Gallus gallus
Database: Gene Ontology annotations
Description: Catalysis of the movement of phosphatidylethanolamine from the cytosolic to the exoplasmic leaflet of a membrane, using energy from the hydrolysis of ATP.
Identifier: GO:0140341
Synonyms: phosphatidylethanolamine floppase activity (cytosolic to exoplasmic leaflet)
Parent terms: is a floppase activity
Aspect: molecular function
Evidence codes: IEA electronic annotation

Genes annotated directly (1):
- ABCB1LA (ATP-binding cassette, sub-family B (MDR/TAP), member 1-like A): enables, IEA
